# BL2843 (MED12)

Organism: Homo sapiens
Source: Harmonizome dataset NURSA Protein Complexes
Set type: protein complex
Association: protein-protein complex associations by identification of protein in complex recovered using IP-MS
Measurement: protein complex by immuno-precipitation followed by mass spectrometry

Genes (150):
ACTA1, ACTB, ACTC1, ACTL6A, AHCTF1, ALYREF, AMBRA1, ARFGAP2, ARHGEF7, C4B, CCNC, CCT4, CDK19, CHERP, CLASP1, CLASP2, CNOT1, COIL, COPZ1, DDX17, DDX21, DDX39A, DDX3X, DDX5, DDX52,
DDX56, DEAF1, DHX15, DIDO1, DLAT, DNM2, DSP, EEF1A1, EEF1A2, EIF4A3, EIF4G1, ELAVL1, FOXP1, FOXP2, FOXP4, GAR1, GATAD2B, GIT1, GNL3L, GTF2I, GTF3C1, GTF3C5, HDAC1, HLTF, HNRNPF,
HNRNPK, HNRNPM, HNRNPU, HSP90AA1, HSPA1B, HSPA1L, HSPA5, HSPA6, HSPA8, HSPB1, INTS1, KIF14, KIF23, LDB2, LMNA, LOC653155, MATR3, MED1, MED12, MED13, MED13L, MED14, MED15, MED16, MED17,
MED18, MED19, MED20, MED23, MED24, MED25, MED27, MED28, MED29, MED4, MED8, MKI67, MSANTD2, MTA2, NAT10, NHP2, NOLC1, NOP56, NOP58, NUMA1, PARP1, PCBP2, PDCD10, POLDIP3, POLR1A,
POLR1B, POLR1E, POLR1G, POLR2E, PRDX6, PTBP1, PWP2, RACGAP1, RANGAP1, RBBP4, RBM25, RFC1, RFC4, RIF1, ROCK1, RPS8, RRN3, RUVBL1, RUVBL2, SCAF8, SEC31B, SEPTIN9, SF1, SMARCA4, SMARCA5,
SMARCC2, SMC1A, SMC3, SNRNP200, SNRPA1, SRRM2, TARDBP, TBL3, TCF20, TCOF1, TOP1, TOP1MT, TOP2A, TOP2B, TPR, TRIP13, TUBA1B, TUBA3E, TUBB, TUBB4B, U2AF1, U2AF2, U2SURP, XRCC6, ZFYVE26
